Organism: Danio rerio
Source: FishEnrichr library GO Biological Process GeneRIF
Set type: genes linked to the term through PubMed papers that mention both

Genes (12):
- epas1b (endothelial PAS domain protein 1b)
- sod1 (superoxide dismutase 1, soluble)
- tet1 (tet methylcytosine dioxygenase 1)
- tet2 (tet methylcytosine dioxygenase 2)
- cyp3a65 (cytochrome P450, family 3, subfamily A, polypeptide 65)
- gpx4b (glutathione peroxidase 4b)
- cat (catalase)
- cers2b (ceramide synthase 2b)
- hmox1a (heme oxygenase 1a)
- tet3 (tet methylcytosine dioxygenase 3)
- abcb4 (ATP binding cassette subfamily B member 4)
- hif1ab (hypoxia inducible factor 1 subunit alpha b)

Gene set: regulation of oxidoreductase activity (GO:0051341)
